Rose
Homo sapiens, Harmonizome dataset DisGeNET Gene-Disease Associations

Link: https://www.disgenet.org/browser/0/1/0/C4049636
Set type: disease
Association: gene-disease associations curated from genetic association studies
Measurement: genetic association by data aggregation from genome-wide association and other genetic association studies

Genes (39):
- FBXW11 (F-box and WD repeat domain containing 11)
- SLC40A1 (solute carrier family 40 member 1)
- KLF2 (KLF transcription factor 2)
- CXCR6 (C-X-C motif chemokine receptor 6)
- GSTP1 (glutathione S-transferase pi 1)
- CRHR1 (corticotropin releasing hormone receptor 1)
- SCD5 (stearoyl-CoA desaturase 5)
- VEGFA (vascular endothelial growth factor A)
- CCL5 (C-C motif chemokine ligand 5)
- IFITM2 (interferon induced transmembrane protein 2)
- CXCR4 (C-X-C motif chemokine receptor 4)
- SOD2 (superoxide dismutase 2)
- ADIPOQ (adiponectin, C1Q and collagen domain containing)
- MIP (major intrinsic protein of lens fiber)
- BRD2 (bromodomain containing 2)
- AR (androgen receptor)
- PKP3 (plakophilin 3)
- ACSM2A (acyl-CoA synthetase medium chain family member 2A)
- ITIH4 (inter-alpha-trypsin inhibitor heavy chain 4)
- ADIPOR1 (adiponectin receptor 1)
- TNF (tumor necrosis factor)
- TBX5 (T-box transcription factor 5)
- CAT (catalase)
- NGF (nerve growth factor)
- CD4 (CD4 molecule)
- TNFRSF1A (TNF receptor superfamily member 1A)
- AKT1 (AKT serine/threonine kinase 1)
- GPX1 (glutathione peroxidase 1)
- SLIT2 (slit guidance ligand 2)
- PCYT1B (phosphate cytidylyltransferase 1B, choline)
- LINC02210-CRHR1 (LINC02210-CRHR1 readthrough)
- ERVW-1 (endogenous retrovirus group W member 1, envelope)
- CCR5 (C-C motif chemokine receptor 5)
- CCL27 (C-C motif chemokine ligand 27)
- ATAD2 (ATPase family AAA domain containing 2)
- SOAT1 (sterol O-acyltransferase 1)
- CTBS (chitobiase)
- TRADD (TNFRSF1A associated via death domain)
- ERBB2 (erb-b2 receptor tyrosine kinase 2)
